basolateral amygdaloid nucleus, posterior part
Mus musculus, Enrichr library Allen Brain Atlas

Set type: genes expressed above or below the brain average in a brain structure
Resource: http://www.brain-map.org/

Up-regulated or higher (301):
Ptp4a2, Gabra2, Sec61a2, Fbxo16, Fstl3, Negr1, Cnih3, Nectin4, Ascc2, Pard6b, Prpf39, Lamb3, Mkln1, Lmo7, Pak3, Cyp8b1, KIAA1598, Thoc3, Rxrg, Memo1, Fam110c, Cd68, Dennd1a, Kcng1, Hpcal1,
Bcl3, Nfyb, C12ORF57, Fam149b, Picalm, Ddx18, Tbc1d19, Bbs7, Rpa1, Nras, Ccn3, Ptpn6, Ror1, Pim2, Ptprc, Prr3, Fam120c, Gmip, Wt1, Des, Mapk3, Mapk9, Taf9, Pcdh19, Lsamp,
Glt8d1, Galc, Cpd, Epm2a, Rreb1, Mrpl37, Gnpat, Lman2l, Clec1b, Bmp4, Samd7, Ssr3, Plaur, Ubiad1, Pltp, Lpl, Aff3, Gpr85, Commd4, Ltbp4, Fyco1, Fbf1, Cth, Plcz1, Dr1,
MORC2, Tex10, Ess2, Erap1, Lima1, Patz1, Lpar3, Dio3, Mxd4, Tfdp1, Rhbdd1, Tmem9, Prelid3b, Fat1, Efna1, Ilf2, Cdh4, C19ORF43, Klk9, Slc44a2, Kcnv2, Ilkap, C1ORF86, Pex5, Usp24,
Ptpru, Lpcat3, Wtip, Esyt2, Zfp706, Sec16a, Ptprk, Hic1, Chchd6, Tfpt, Galk2, Clk2, Crnkl1, Tarm1, Chek1, Dab2ip, Ankra2, Spg11, Meaf6, Stom, Xpo7, Zdhhc6, Blcap, Srp14, Doc2b,
Zeb2, Thbs3, Ptprg, Kif23, Necab2, Grhl1, Chrd, Rps6ka2, Zfp697, Cebpa, Diablo, Acvr2a, Utp4, Slc52a2, Snrnp27, Yme1l1, Auts2, Pcsk9, Egfl8, Hemk2, Zxdc, Mvp, Ptx3, Akirin1, Cacna1b,
Aacs, Glod4, Nkain2, Slc4a10, Fbxo46, Hif1a, Dnajb12, Ube2a, ZNF502, Rph3al, C17ORF49, Thap2, Cpt1c, Mpdz, Col4a1, Mapkapk2, Gdf5, Eef1e1, Trhr, Fgr, TCTE3, Snx12, Dalrd3, ZNF395, Parp14,
Cldn9, Rbm15b, Rab43, Polk, Slc22a14, Eif2ak3, Hook1, Pla2g15, Lrrc41, Tpp1, Cep55, Traf1, Atp6v1a, Slc31a1, Zfp830, Ulbp1, Snu13, Lrrc45, Chka, Riok3, Noc2l, Slc26a2, Ipo13, Selplg, Xrcc6,
Podnl1, Kctd4, Spink8, Pif1, L2hgdh, Colgalt1, VN1R4, Zfp92, Polr2k, Ftsj3, Csrnp2, Bnc1, Slc68a1, Crat, Zdhhc5, Ppp1r15b, Macrod2, Mrps31, Tmem39b, Rxfp3, Tbx20, Cd1d1, Helb, Thra, Slk,
Inmt, Prkcsh, Lypd1, Kcnu1, Nr2f1, Pde9a, Ltn1, Slc9a2, Usp10, Ldaf1, Polr3h, Llgl2, Exosc2, B4galt6, Pyy, Slc17a4, Itga2b, Pcgf1, Matn2, Cyb5b, Mindy4, Scml4, Ccdc148, Ddost, Cbl,
Plscr3, Lag3, Nudt14, Ptrh2, Trpc4ap, Abhd14b, Vkorc1l1, Neo1, Tnni3k, Wwox, Scn11a, Trpc5, Slc35a4, Wrap53, Tnr, Ocrl, Otulinl, Abca8b, Tceal5, Zfp560, Fbxl6, Slc9a4, Kctd6, Tbcd, Qtrt1,
Tmem138, Hsd17b10, Ash1l, C4ORF33, Plekhf2, Gtf2h4, Ammecr1l, Slc1a1, Zc3h14, Sh3bp1, Siglecg, Eif2b2, Edar, Cpne2, Fam162a, Sbsn, A1cf, Ropn1l, Lhfpl1, Apom, Fem1a, Grp, Mbtd1, Efl1, Syce3,
Prkci

Down-regulated or lower (300):
Abhd4, Actr5, Adamts10, Adamtsl4, Adgre5, Agtrap, Aifm1, Akap12, Alpk2, Amdhd1, Anxa4, Anxa5, Apeh, Arhgef10l, Arhgef15, Arhgef40, Arrdc2, Art3, Asf1a, Avil, Awat2, B3gat3, Barx1, Bcl6b, Bmx,
Bsnd, C11ORF52, C14ORF119, C14ORF39, C16ORF52, C1ql4, C20ORF141, C20ORF173, C2ORF49, C6ORF118, C6ORF120, C9ORF69, Casp9, Casq2, Ccdc61, Ccne2, Cd109, Cd3g, Cdr2l, Chrne, Cited1, Cldn12, Cldn22, Clec5a, Cmpk2,
Cntn6, Cog8, Col11a2, Creb3l1, Cryba4, Crygn, Csf2ra, Cst8, Cyb5d1, Cyp27a1, Dcx, Ddah1, Dek, Dennd4b, Deptor, Dnajc19, Dnajc5b, Eef1akmt2, Efhd1, Epyc, Esyt1, Fam162b, Fam163a, Fam169a, Fam170b,
Fam78b, Fancc, Fastkd3, Fbxo17, Fbxo32, Fgf18, Fndc5, Fnip2, Frs3, Fut9, Fzd1, G6pdx, Galnt12, Gch1, Gimap1-gimap5, Glra1, Glra4, Gnb3, Gngt1, Golgb1, Golph3l, Gp2, Gpr139, Gpr75, Grhl2,
Grhpr, Grid2ip, Gstcd, Gsr, Haus4, Hck, Hepacam, Hhat, Higd1c, Hivep1, Hormad1, Hoxa10, Hvcn1, Il10ra, Incenp, Ing1, Inpp5a, Ints9, Iqcf1, Irak3, Irf7, Isl1, Itfg2, Itga3, Itgb1,
Itih3, Itpr3, Kcnh8, Kcnip4, Kcnj8, Kctd8, Kirrel2, Klf15, Klhl1, Klhl25, Klk6, Lct, Ldlrad3, Lgi3, Lingo4, Lipf, Lipm, Lmod2, LOC101928991, LOC102723903, Lrig1, Lrp2bp, Lrrc3c, Lrrtm2, Mark4,
Marveld3, Masp2, Mcm8, Mettl21a, Mgst2, Mill2, Mkrn2, Mkrn3, Mmp3, Mob3b, Mrgprg, Mrpl24, Ms4a7, Mtm1, Mul1, Myf5, Nbas, Ncoa4, Nfatc1, Nkain4, Nmral1, Nog, Nop10, Nrip2, Nsmaf,
Ntn4, Or10q1, Or10v1, Or52h1, Pacsin3, Pals2, Pank2, Pappa2, Paqr7, Parp10, Pdcl2, Pex13, Pglyrp2, Pgm3, Phactr4, Pias3, Pip5kl1, Pknox1, Pla2g4a, Plaat1, Plcb4, Plcd1, Plcxd2, Pld1, Pld5,
Plekhg1, Plin5, Plod1, Plp2, Ppy, Prdx1, Prpsap2, Prr11, Prrx2, Psmg2, Ptgds, Ptger1, Ptgfr, Pmp22, Rab5c, Rad51c, Rasa4, Rasip1, Rbm27, REG1A, Relb, Rassf4, Ripply2, Rnf8, Rpe65,
Sall4, Scgn, Scn4b, Scrn2, Scube2, Sema5b, Sema7a, Senp5, SERPINB1, Serpinb2, Serpinf1, Sfr1, Shcbp1, Shox2, Slain2, Slc12a3, Slc25a15, Slc26a3, SLC35E2B, Slc39a14, Slc8a3, Spag4, Spata3, Spsb2, Stk24,
Stk33, Sufu, Sult6b1, Suv39h2, Syt15, TAS2R4, Tbx2, Tcf7l1, Tchp, Timp1, Tmem151b, Tmem185b, Tmem52, Tmx3, Tnfsf13b, Tnnt1, Tpra1, Tpsg1, Trim31, Trim68, Trmt11, Tshb, Tspan12, Tst, Tstd2,
Ttf2, Ttpa, Uap1, Ube2u, Ubxn2a, Ufsp2, Upk1b, Urod, Utf1, Uts2, Vwa5a, Vwce, Zbtb5, Zc4h2, Zdhhc22, Zfhx4, Zfp182, Zfp276, Zfp521, Zic5, ZNF251, ZNF444, ZNF566, ZNF726, ZNF804B
